Organism: Danio rerio
Source: Alliance of Genome Resources disease annotations
Evidence codes: IEA electronic annotation

Associated genes (34):
- ugt1a5 (UDP glucuronosyltransferase 1 family, polypeptide A5): implicated via orthology, IEA based on UGT1A1 (Hsa); IEA based on UGT1A1 (Hsa), Ugt1a1 (Rno)
- cyp1a (cytochrome P450, family 1, subfamily A): marker via orthology, IEA based on Cyp1a1 (Rno), Cyp1a2 (Rno)
- hbba2 (hemoglobin, beta adult 2): implicated via orthology, IEA based on HBB (Hsa)
- abcc2 (ATP binding cassette subfamily C member 2): marker via orthology, IEA based on Abcc2 (Rno) | implicated via orthology, IEA based on ABCC2 (Hsa), Abcc2 (Rno)
- slco1e1 (solute carrier organic anion transporter family, member 1E1): implicated via orthology, IEA based on SLCO1B1 (Hsa), SLCO1B3 (Hsa)
- f7 (coagulation factor VII): marker via orthology, IEA based on F7 (Rno)
- f7i (coagulation factor VIIi): marker via orthology, IEA based on F7 (Rno)
- ugt1b3 (UDP glucuronosyltransferase 1 family, polypeptide B3): implicated via orthology, IEA based on UGT1A1 (Hsa), Ugt1a1 (Rno); IEA based on UGT1A1 (Hsa)
- slco1f2 (solute carrier organic anion transporter family, member 1F2): implicated via orthology, IEA based on SLCO1B1 (Hsa), SLCO1B3 (Hsa), Slco1b2 (Rno)
- ugt1b4 (UDP glucuronosyltransferase 1 family, polypeptide B4): implicated via orthology, IEA based on UGT1A1 (Hsa); IEA based on UGT1A1 (Hsa), Ugt1a1 (Rno)
- hgfa (hepatocyte growth factor a): implicated via orthology, IEA based on HGF (Hsa)
- bcl2a (BCL2 apoptosis regulator a): marker via orthology, IEA based on Bcl2 (Rno)
- slco1f1 (solute carrier organic anion transporter family, member 1F1): implicated via orthology, IEA based on SLCO1B1 (Hsa), SLCO1B3 (Hsa)
- adipoqa (adiponectin, C1Q and collagen domain containing, a): marker via orthology, IEA based on ADIPOQ (Hsa)
- sod2 (superoxide dismutase 2, mitochondrial): implicated via orthology, IEA based on SOD2 (Hsa)
- ugt1b1 (UDP glucuronosyltransferase 1 family, polypeptide B1): implicated via orthology, IEA based on UGT1A1 (Hsa), Ugt1a1 (Rno); IEA based on UGT1A1 (Hsa)
- alas2 (5'-aminolevulinate synthase 2): marker via orthology, IEA based on Alas2 (Rno)
- ugt1b7 (UDP glucuronosyltransferase 1 family, polypeptide B7): implicated via orthology, IEA based on UGT1A1 (Hsa); IEA based on UGT1A1 (Hsa), Ugt1a1 (Rno)
- ugt1b5 (UDP glucuronosyltransferase 1 family, polypeptide B5): implicated via orthology, IEA based on UGT1A1 (Hsa); IEA based on UGT1A1 (Hsa), Ugt1a1 (Rno)
- hmbsb (hydroxymethylbilane synthase, b): marker via orthology, IEA based on Hmbs (Rno)
- hmox1a (heme oxygenase 1a): implicated via orthology, IEA based on Hmox1 (Rno)
- icam3 (intercellular adhesion molecule 3): marker via orthology, IEA based on Icam1 (Rno)
- abcc3 (ATP-binding cassette, sub-family C (CFTR/MRP), member 3): marker via orthology, IEA based on Abcc3 (Rno)
- ugt1a7 (UDP glucuronosyltransferase 1 family, polypeptide A7): implicated via orthology, IEA based on UGT1A1 (Hsa), Ugt1a1 (Rno); IEA based on UGT1A1 (Hsa)
- rbp4 (retinol binding protein 4, plasma): marker via orthology, IEA based on RBP4 (Hsa)
- si:ch73-208g10.1 (si:ch73-208g10.1): marker via orthology, IEA based on Icam1 (Rno)
- ugt1a4 (UDP glucuronosyltransferase 1 family, polypeptide A4): implicated via orthology, IEA based on UGT1A1 (Hsa); IEA based on UGT1A1 (Hsa), Ugt1a1 (Rno)
- adipoqb (adiponectin, C1Q and collagen domain containing, b): marker via orthology, IEA based on ADIPOQ (Hsa)
- ccl25b (C-C motif chemokine ligand 25b): marker via orthology, IEA based on Ccl25 (Rno)
- slco1d1 (solute carrier organic anion transporter family, member 1D1): implicated via orthology, IEA based on SLCO1B1 (Hsa), SLCO1B3 (Hsa), Slco1b2 (Rno)
- hgfb (hepatocyte growth factor b): implicated via orthology, IEA based on HGF (Hsa)
- g6pd (glucose-6-phosphate dehydrogenase): implicated via orthology, IEA based on G6PD (Hsa)
- blvra (biliverdin reductase A): implicated via orthology, IEA based on BLVRA (Hsa)
- ugt1b2 (UDP glucuronosyltransferase 1 family, polypeptide B2): implicated via orthology, IEA based on UGT1A1 (Hsa); IEA based on UGT1A1 (Hsa), Ugt1a1 (Rno)

Further genes annotated to more specific terms (33):
- add2 (adducin 2 (beta))
- admb (adrenomedullin b)
- ank1a (ankyrin 1, erythrocytic a)
- ank1b (ankyrin 1, erythrocytic b)
- ccl35.2 (chemokine (C-C motif) ligand 35, duplicate 2)
- ccl38.1 (chemokine (C-C motif) ligand 38, duplicate 1)
- ccl38.6 (chemokine (C-C motif) ligand 38, duplicate 6)
- cfh (complement factor H)
- cfhl1 (complement factor H like 1)
- cfhl2 (complement factor H like 2)
- gpt (glutamic--pyruvic transaminase)
- hmgb1a (high mobility group box 1a)
- hmgb1b (high mobility group box 1b)
- irf5 (interferon regulatory factor 5)
- klf1 (KLF transcription factor 1)
- pcna (proliferating cell nuclear antigen)
- si:ch211-217a12.1 (si:ch211-217a12.1)
- slc4a10a (solute carrier family 4 member 10a)
- slc4a10b (solute carrier family 4 member 10b)
- slc4a11 (solute carrier family 4 member 11)
- slc4a1a (solute carrier family 4 member 1a (Diego blood group))
- slc4a1b (solute carrier family 4 member 1b (Diego blood group))
- slc4a2a (solute carrier family 4 member 2a)
- slc4a2b (solute carrier family 4 member 2b)
- slc4a3 (solute carrier family 4 member 3)
- slc4a4a (solute carrier family 4 member 4a)
- slc4a4b (solute carrier family 4 member 4b)
- slc4a5a (solute carrier family 4 member 5a)
- slc4a5b (solute carrier family 4 member 5b)
- slc4a7 (solute carrier family 4 member 7)
- sptb (spectrin, beta, erythrocytic)
- ucp2 (uncoupling protein 2)
- vps33b (VPS33B late endosome and lysosome associated)

Disease: bilirubin metabolic disorder
An inherited metabolic disorder that involves elevated levels of bilirubin resulting from disruption of bilirubin metabolism.
Identifier: DOID:2741
Synonyms: bilirubinemia; bilirubinemias; hyperbilirubinaemia; hyperbilirubinemia; hyperbilirubinemias
Parent terms: is a inherited metabolic disorder; is a Pathologic Processes
Child terms with annotated genes: Gilbert syndrome (9); Crigler-Najjar syndrome (9); Neonatal Hyperbilirubinemia (4); Jaundice (33); Hereditary Hyperbilirubinemia (12)
